Gene list: Decreased Purkinje Cell Size MP:0014327
Species: Mus musculus
Database: Enrichr library MGI Mammalian Phenotype Level 4 2024
Set type: genes associated with a phenotype
Resource: http://www.informatics.jax.org/

Genes (14):
- Cacna1a (calcium channel, voltage-dependent, P/Q type, alpha 1A subunit)
- Gas1 (growth arrest specific 1)
- Rora (RAR-related orphan receptor alpha)
- Btbd9 (BTB domain containing 9)
- Pura (purine rich element binding protein A)
- Atxn3 (ataxin 3)
- Atxn7 (ataxin 7)
- Crybb2 (crystallin, beta B2)
- Galt (galactose-1-phosphate uridyl transferase)
- Cacna2d2 (calcium channel, voltage-dependent, alpha 2/delta subunit 2)
- Dpysl5 (dihydropyrimidinase-like 5)
- Phyhipl (phytanoyl-CoA hydroxylase interacting protein-like)
- Myh10 (myosin, heavy polypeptide 10, non-muscle)
- Fa2h (fatty acid 2-hydroxylase)
